# thymidylate synthase activity

Organism: Schizosaccharomyces pombe
Source: Gene Ontology annotations
Aspect: molecular function
Evidence codes: IBA biological aspect of ancestor; IEA electronic annotation; IGI genetic interaction; ISS sequence or structural similarity

Catalysis of the reaction: 5,10-methylenetetrahydrofolate + dUMP = 7,8-dihydrofolate + thymidylate.

Genes annotated directly (1):
- hal3 (thymidylate synthase): enables, IGI with SGD:S000005600 PMID:23962284; IEA; ISS; IBA

Identifier: GO:0004799
Parent terms: is a 5,10-methylenetetrahydrofolate-dependent methyltransferase activity
